Organism: Homo sapiens
Source: Harmonizome dataset Sanger Dependency Map Cancer Cell Line Proteomics
Set type: cell line
Association: gene-cell line associations by differential expression of genes across cell lines
Measurement: protein expression by mass spectrometry

Higher abundance (99):
AGAP3, AGPS, AHRR, BMS1, BOP1, BRIX1, CARS2, CCDC86, CYC1, DDX10, DDX21, DDX27, DDX47, DDX50, DDX52, DDX54, DENND2A, DKC1, EBNA1BP2, EFTUD2, EMG1, EPHX1, ESRRB, FOXRED1, FTSJ3,
GNAI1, GNL2, GNL3, GTPBP4, HEATR1, HNRNPUL2, HS1BP3, HSDL2, IMP3, IMP4, LBR, LOXL4, MGST1, MIR513A1, MTX1, MTX2, MYBBP1A, NAT10, NEDE, NIFK, NME7, NOC2L, NOC3L, NOC4L, NOL10,
NOL11, NOL6, NOL7, NOP56, NOP58, NSA2, NUP88, PDCD11, PDHA1, PDHB, PDK1, PES1, PLRG1, PRPF8, PTGES2, PWP1, RABEP1, RBM34, RBM45, RCL1, REXO4, RPF2, RPS19BP1, RRP1, RRP12,
RRP1B, RRP8, RRS1, SLC1A5, SLC4A7, SNORA49, SNRNP200, SNRNP40, SNW1, SQSTM1, SUPV3L1, SURF6, TBL3, THOC6, THRAP3, UTP14A, UTP18, UTP20, VDAC2, WDR12, WDR36, WDR43, WDR46, ZNF296

Lower abundance (100):
SRPK2, LIPH, COG5, MINK1, CASP6, ANAPC4, DHFR, EDC4, BCAR1, MYO7A, NEDD4L, LIG1, PRKAA1, PAK4, LRCH3, DNAJA2, GPS1, ASF1A, EIF4G1, NACC1, EIF2B2, SMG5, TDP2, NSMCE1, UBQLN2,
PRRC2C, BRAT1, C11orf58, PRKAG1, CHMP5, YJU2, AVL9, ALPG, GGH, DNPEP, STAMBP, KIF11, VPS29, SLBP, NAGK, GLO1, LRP8, VPS26B, NMD3, PKN2, G3BP2, GOLGA3, GAK, PATL1, TUFT1,
AIDA, LINC00428, PPP4R1, TACC2, ELP5, CASC3, RREB1, ACYP1, PEPD, UBE2R2, RABIF, VPS37B, GALNT1, SSU72, ASPM, CDK13, MED28, GEMIN2, NIT1, AP3B1, C3, LDHB, EIF2D, NLRP1, ZNF644,
TRPT1, XPO4, FAM114A2, MYO5C, OCRL, PSMG3, CRTC2, TPRKB, NUDT1, POLD3, EML2, ATXN2L, OR4A7P, PPP6C, VPS25, PUM3, BLOC1S3, FXR1, RPRD1A, MAPK9, FGFBP1, TLE3, ARL6IP4, ANKS1A, PAPOLA

Gene list: JHH-6
cell line derived from Hepatocellular Carcinoma Tumour (Cell Model Passports, SIDM00615)
Link: https://cellmodelpassports.sanger.ac.uk/passports/SIDM00615
